Organism: Oryza sativa
Source: Plant Cell Marker DataBase
Tissue: trichome

Markers, experimental evidence (1):
- LOC4341729 (squamosa promoter-binding-like protein 10): PMID 31611344

Cell type: trichome, trichome
Plant Ontology: PO:0000282
